Organism: Homo sapiens
Source: Orphanet rare diseases and associated genes

Associated genes (1):
- MATR3 (matrin 3): disease-causing germline mutation(s), PMID:19344878

Disease: Vocal cord and pharyngeal distal myopathy
Vocal cord and pharyngeal distal myopathy (VCPDM) is a rare autosomal dominant distal myopathy characterized by adult onset of muscle weakness in the feet and hands (slowly progressing to involve proximal limb muscles) combined with vocal or swallowing dysfunction and frequent respiratory muscle involvement in later stages. Normal to mildly elevated creatine kinase (CK) serum levels and rimmed-vacuolated dystrophic muscle fiber changes are associated laboratory and pathologic findings.
Identifier: ORPHA:600
Parent terms: is a Autosomal dominant distal myopathy
